Relations of Homo sapiens NT5E in curated interaction databases, through Pathway Commons

NT5E interacts with ACTB (HPRD) [PMID 10470109]; ADIPOR1 (IntAct/BioGRID) [PMID 26186194, 28514442, 33961781]; AFF1 (BioGRID) [PMID 19956800]; ANLN (BioGRID) [PMID 31586073]; ARF5 (IntAct/BioGRID) [PMID 26186194, 28514442, 33961781]; ARG2 (BioGRID) [PMID 33961781]; ARL2 (IntAct/BioGRID) [PMID 26186194, 28514442, 33961781]; ARL8A (IntAct/BioGRID) [PMID 26186194, 28514442]; ATR (BioGRID) [PMID 26186194]; BMI1 (IntAct) [PMID 34316702]; BRICD5 (BioGRID) [PMID 33961781]; CAMKV (BioGRID) [PMID 33961781]; CAT (IntAct/BioGRID) [PMID 29568061]; CD81 (IntAct) [PMID 32900848]; CFTR (IntAct) [PMID 29924966]; CHD1L (BioGRID) [PMID 26186194]; CREM (BioGRID) [PMID 35227662]; CTNNB1 (BioGRID) [PMID 27684187]; CXCR4 (IntAct/BioGRID) [PMID 28514442, 33961781]; CYP2S1 (IntAct/BioGRID) [PMID 26186194, 28514442, 33961781]; DDR1 (IntAct) [PMID 22057045]; DEGS1 (BioGRID) [PMID 26186194]; DNAAF5 (IntAct/BioGRID) [PMID 26186194, 28514442, 33961781]; ESR1 (IntAct/BioGRID) [PMID 31527615]; ESR2 (BioGRID) [PMID 29509190].
NT5E interacts with FLVCR1 (IntAct/BioGRID) [PMID 26186194, 28514442, 33961781]; FN1 (HPRD) [PMID 9361795]; GHITM (BioGRID) [PMID 26186194]; GJA1 (IntAct/BioGRID) [PMID 26186194, 28514442, 33961781]; GLMN (IntAct/BioGRID) [PMID 26186194, 28514442, 33961781]; GNL3L (BioGRID) [PMID 26186194]; HSDL1 (IntAct/BioGRID) [PMID 26186194, 28514442, 33961781]; IL13RA2 (BioGRID) [PMID 33961781]; KCTD10 (BioGRID) [PMID 31280863]; KIF14 (BioGRID) [PMID 31586073]; LAMA1 (HPRD) [PMID 10470109]; LATS1 (BioGRID) [PMID 35941108]; MTOR (IntAct/BioGRID) [PMID 26186194, 28514442, 33961781]; MYC (BioGRID) [PMID 35013218]; NDUFA2 (BioGRID) [PMID 22939629]; NR2F2 (IntAct/BioGRID) [PMID 26186194, 28514442, 33961781]; NUPR1 (BioGRID) [PMID 32780723]; PCDH7 (BioGRID) [PMID 22939629]; PDS5A (IntAct/BioGRID) [PMID 26186194, 28514442, 33961781]; PLAA (BioGRID) [PMID 26186194]; RAB11A (IntAct/BioGRID) [PMID 29568061]; RAB9A (IntAct/BioGRID) [PMID 26186194, 28514442, 33961781]; RAD18 (BioGRID) [PMID 27377895]; RDH13 (IntAct/BioGRID) [PMID 26186194, 28514442]; RFC2 (BioGRID) [PMID 26186194].
NT5E interacts with RHOG (IntAct/BioGRID) [PMID 26186194, 28514442, 33961781]; RNF24 (IntAct/BioGRID) [PMID 32296183]; RNF38 (BioGRID) [PMID 35568845]; RNF6 (BioGRID) [PMID 27684187]; RPN2 (BioGRID) [PMID 36168628]; RPTOR (IntAct/BioGRID) [PMID 26186194, 28514442]; SAR1B (IntAct/BioGRID) [PMID 26186194, 28514442, 33961781]; SCAMP1 (IntAct/BioGRID) [PMID 26186194, 28514442, 33961781]; SCAMP3 (BioGRID) [PMID 33961781]; SLC16A2 (IntAct/BioGRID) [PMID 26186194, 28514442, 33961781]; SLC26A6 (IntAct/BioGRID) [PMID 26186194, 28514442]; SLC30A5 (BioGRID) [PMID 22939629]; SLC41A1 (BioGRID) [PMID 26186194]; SLC44A1 (IntAct/BioGRID) [PMID 26186194, 28514442, 33961781]; SLC47A1 (IntAct/BioGRID) [PMID 26186194, 28514442]; SLC5A5 (BioGRID) [PMID 31672844]; SLC6A8 (IntAct/BioGRID) [PMID 26186194, 28514442, 33961781]; SLC7A2 (IntAct/BioGRID) [PMID 26186194, 28514442, 33961781]; SOX2 (BioGRID) [PMID 21280222]; STEAP3 (IntAct/BioGRID) [PMID 26186194, 28514442, 33961781]; SYNJ2BP (BioGRID) [PMID 22939629]; TEX101 (IntAct/BioGRID) [PMID 30097533]; TMEM106A (BioGRID) [PMID 33961781]; TMEM177 (BioGRID) [PMID 22939629]; TMEM192 (IntAct/BioGRID) [PMID 28514442].
NT5E interacts with TNFSF8 (BioGRID) [PMID 33961781]; TNPO2 (BioGRID) [PMID 26186194]; TRIM37 (BioGRID) [PMID 33194618]; TRIM67 (BioGRID) [PMID 36215168]; USP22 (IntAct/BioGRID) [PMID 26186194, 28514442, 33961781, 36628293]; USP3 (IntAct/BioGRID) [PMID 28514442, 33961781]; USP36 (IntAct/BioGRID) [PMID 26186194, 28514442, 33961781]; VANGL2 (IntAct/BioGRID) [PMID 26186194, 28514442, 33961781]; VPS35 (IntAct) [PMID 24980502]; XPO7 (IntAct/BioGRID) [PMID 26186194, 28514442, 33961781]; ZBTB18 (IntAct) [PMID 35800763]; ZNRF4 (IntAct/BioGRID) [PMID 32296183].